Gene list: orai3
Organism: Homo sapiens
Source: Harmonizome dataset GeneRIF Biological Term Annotations
Set type: biological term
Association: gene-biological term associations from literature-supported statements describing functions of genes
Measurement: association by literature curation
ORAI calcium release-activated calcium modulator 3.  (NCBI Entrez Gene Database, 93129)

Genes (8):
AKT1, ORAI1, ORAI2, ORAI3, STIM1, STIM2, TRPC1, TRPC4
